Anaplasma marginale str. Virginia: curated Gene Ontology annotations
Source: UniProt-GOA
Evidence codes: EXP inferred from experiment; IDA direct assay

extracellular region (cellular component, GO:0005576)
- aaaP (Appendage-associated protein): located in, EXP PMID:15557651

symbiont-containing vacuole (cellular component, GO:0020003)
- aaaP: located in, IDA PMID:15557651

actin filament binding (molecular function, GO:0051015)
- aaaP: enables, IDA PMID:15557651

biological process involved in interaction with host (biological process, GO:0051701)
- aaaP: involved in, IDA PMID:15557651
